# Usp54

Organism: Mus musculus
Source: miEAA, miRTarBase mature

microRNAs (6):
- mmu-miR-1192
- mmu-miR-452-3p
- mmu-miR-3065-5p
- mmu-miR-495-3p
- mmu-miR-132-3p
- mmu-miR-212-3p
